Gene list: HAT (Half-A-TPR) repeat
Species: Homo sapiens
Database: Harmonizome dataset InterPro Predicted Protein Domain Annotations
Link: https://www.ebi.ac.uk/interpro/entry/IPR003107
Set type: protein domain
Association: protein-protein domain associations by sequence similarity to domain signatures
Measurement: association by computational motif search

Genes (9):
CRNKL1, CSTF3, PDCD11, PRPF39, PRPF6, SART3, UTP6, XAB2, ZFC3H1
